Organism: Xenopus tropicalis
Source: Gene Ontology annotations
Aspect: biological process
Evidence codes: ISS sequence or structural similarity

Genes annotated directly (1):
- slc9b2 (solute carrier family 9 member B2): acts upstream of or within, ISS

Further genes annotated to more specific terms (9):
- atp12al (ATPase, H+/k+ transporting, nongastric, alpha polypeptide like)
- atp1a1 (ATPase Na+/K+ transporting subunit alpha 1)
- atp1a2 (ATPase, Na+/K+ transporting, alpha 2 polypeptide)
- atp1a3 (ATPase, Na+/K+ transporting, alpha 3 polypeptide)
- atp1b1 (ATPase Na+/K+ transporting subunit beta 1)
- atp1b2 (ATPase, Na+/K+ transporting, beta 2 polypeptide)
- atp1b3 (ATPase Na+/K+ transporting subunit beta 3)
- atp4a (ATPase H+/K+ transporting subunit alpha)
- atp4b (ATPase H+/K+ transporting subunit beta)

GO term: sodium ion homeostasis
Any process involved in the maintenance of an internal steady state of sodium ions within an organism or cell.
Identifier: GO:0055078
Parent terms: is a monoatomic cation homeostasis; is a inorganic ion homeostasis
Child terms with annotated genes: intracellular sodium ion homeostasis (9)
